Organism: Homo sapiens
Source: DSigDB
Evidence: Therapeutic Target Database

Inhibitor (3):
- CA1 (carbonic anhydrase 1)
- CA2 (carbonic anhydrase 2)
- CA4 (carbonic anhydrase 4)

Agonist (1):
ADRB3

Compound: Trecadrine
